Leukemia Myeloid
Homo sapiens, miEAA, MNDR precursor

microRNAs (12):
hsa-mir-486-1, hsa-mir-151a, hsa-mir-124-3, hsa-mir-664a, hsa-mir-509-1, hsa-mir-124-2, hsa-mir-1972-1, hsa-mir-663a, hsa-mir-1184-1, hsa-mir-203a, hsa-mir-451a, hsa-mir-371a
